Organism: Homo sapiens
Source: Probes & Drugs

Targets (4):
- KDM4E (lysine demethylase 4E): biochemical pActivity 4.55
- THRB (thyroid hormone receptor beta): biochemical pActivity 4.47
- MAPT (microtubule associated protein tau): biochemical pActivity 6.65
- TP53 (tumor protein p53): biochemical pActivity 4.9

Compound: PD228978
